Organism: Homo sapiens
Source: miEAA, GO Annotations indirect mature

microRNAs (1062):
hsa-let-7a-2-3p, hsa-let-7a-5p, hsa-let-7b-5p, hsa-let-7c-3p, hsa-let-7c-5p, hsa-let-7d-5p, hsa-let-7e-5p, hsa-let-7f-5p, hsa-let-7g-3p, hsa-let-7g-5p, hsa-let-7i-5p, hsa-miR-1-3p, hsa-miR-100-5p, hsa-miR-101-3p, hsa-miR-103a-3p, hsa-miR-105-5p, hsa-miR-106a-5p, hsa-miR-106b-5p, hsa-miR-107, hsa-miR-10a-3p, hsa-miR-10a-5p, hsa-miR-10b-3p, hsa-miR-10b-5p, hsa-miR-1180-3p, hsa-miR-1184,
hsa-miR-1185-5p, hsa-miR-1202, hsa-miR-1207-5p, hsa-miR-122-5p, hsa-miR-1224-3p, hsa-miR-1225-3p, hsa-miR-1226-3p, hsa-miR-1226-5p, hsa-miR-1228-3p, hsa-miR-1233-5p, hsa-miR-1234-3p, hsa-miR-1236-3p, hsa-miR-1237-5p, hsa-miR-124-3p, hsa-miR-1250-3p, hsa-miR-1252-3p, hsa-miR-125a-3p, hsa-miR-125a-5p, hsa-miR-125b-5p, hsa-miR-126-3p, hsa-miR-1260a, hsa-miR-1260b, hsa-miR-1262, hsa-miR-127-5p, hsa-miR-1271-3p,
hsa-miR-1273h-5p, hsa-miR-1276, hsa-miR-1277-5p, hsa-miR-128-1-5p, hsa-miR-128-3p, hsa-miR-1281, hsa-miR-1283, hsa-miR-1284, hsa-miR-129-1-3p, hsa-miR-129-2-3p, hsa-miR-129-5p, hsa-miR-1290, hsa-miR-1292-3p, hsa-miR-1292-5p, hsa-miR-1296-5p, hsa-miR-1297, hsa-miR-1298-3p, hsa-miR-1298-5p, hsa-miR-1301-3p, hsa-miR-1304-3p, hsa-miR-1304-5p, hsa-miR-1305, hsa-miR-1307-3p, hsa-miR-130a-3p, hsa-miR-130b-3p,
hsa-miR-130b-5p, hsa-miR-132-3p, hsa-miR-1321, hsa-miR-1322, hsa-miR-1324, hsa-miR-133a-3p, hsa-miR-133b, hsa-miR-134-5p, hsa-miR-1343-3p, hsa-miR-1343-5p, hsa-miR-137-3p, hsa-miR-138-1-3p, hsa-miR-138-2-3p, hsa-miR-138-5p, hsa-miR-139-3p, hsa-miR-140-3p, hsa-miR-140-5p, hsa-miR-141-3p, hsa-miR-142-3p, hsa-miR-143-3p, hsa-miR-143-5p, hsa-miR-145-5p, hsa-miR-1468-3p, hsa-miR-146b-3p, hsa-miR-1470,
hsa-miR-148a-3p, hsa-miR-148b-3p, hsa-miR-149-3p, hsa-miR-149-5p, hsa-miR-150-5p, hsa-miR-151a-5p, hsa-miR-151b, hsa-miR-152-3p, hsa-miR-153-3p, hsa-miR-153-5p, hsa-miR-155-5p, hsa-miR-1587, hsa-miR-15a-3p, hsa-miR-15a-5p, hsa-miR-15b-5p, hsa-miR-16-2-3p, hsa-miR-16-5p, hsa-miR-17-5p, hsa-miR-181a-5p, hsa-miR-181b-2-3p, hsa-miR-181b-3p, hsa-miR-181b-5p, hsa-miR-182-5p, hsa-miR-1825, hsa-miR-1827,
hsa-miR-183-5p, hsa-miR-184, hsa-miR-185-3p, hsa-miR-185-5p, hsa-miR-186-3p, hsa-miR-186-5p, hsa-miR-188-3p, hsa-miR-188-5p, hsa-miR-18a-3p, hsa-miR-18a-5p, hsa-miR-18b-5p, hsa-miR-1908-5p, hsa-miR-1909-5p, hsa-miR-190a-3p, hsa-miR-190a-5p, hsa-miR-190b-5p, hsa-miR-191-5p, hsa-miR-1910-3p, hsa-miR-1910-5p, hsa-miR-1914-3p, hsa-miR-1914-5p, hsa-miR-1915-5p, hsa-miR-192-3p, hsa-miR-192-5p, hsa-miR-193b-3p,
hsa-miR-194-3p, hsa-miR-195-3p, hsa-miR-195-5p, hsa-miR-196a-5p, hsa-miR-196b-5p, hsa-miR-1972, hsa-miR-1976, hsa-miR-198, hsa-miR-199a-3p, hsa-miR-199a-5p, hsa-miR-199b-5p, hsa-miR-19a-3p, hsa-miR-19b-3p, hsa-miR-200a-3p, hsa-miR-200a-5p, hsa-miR-200b-5p, hsa-miR-200c-3p, hsa-miR-202-5p, hsa-miR-203a-3p, hsa-miR-203b-3p, hsa-miR-204-3p, hsa-miR-204-5p, hsa-miR-205-3p, hsa-miR-206, hsa-miR-20a-3p,
hsa-miR-20a-5p, hsa-miR-20b-5p, hsa-miR-21-5p, hsa-miR-210-5p, hsa-miR-211-3p, hsa-miR-211-5p, hsa-miR-2114-5p, hsa-miR-2116-3p, hsa-miR-214-5p, hsa-miR-215-5p, hsa-miR-216a-3p, hsa-miR-218-5p, hsa-miR-219a-5p, hsa-miR-22-3p, hsa-miR-221-3p, hsa-miR-222-3p, hsa-miR-223-3p, hsa-miR-223-5p, hsa-miR-224-5p, hsa-miR-2276-3p, hsa-miR-2276-5p, hsa-miR-2355-5p, hsa-miR-23a-5p, hsa-miR-23b-3p, hsa-miR-23b-5p,
hsa-miR-24-1-5p, hsa-miR-24-2-5p, hsa-miR-24-3p, hsa-miR-2467-3p, hsa-miR-25-3p, hsa-miR-2682-3p, hsa-miR-26a-1-3p, hsa-miR-26a-5p, hsa-miR-26b-5p, hsa-miR-27a-3p, hsa-miR-27a-5p, hsa-miR-27b-3p, hsa-miR-28-5p, hsa-miR-296-3p, hsa-miR-296-5p, hsa-miR-297, hsa-miR-298, hsa-miR-299-3p, hsa-miR-29a-3p, hsa-miR-29b-3p, hsa-miR-301a-3p, hsa-miR-301b-3p, hsa-miR-302a-3p, hsa-miR-302a-5p, hsa-miR-302b-3p,
hsa-miR-302b-5p, hsa-miR-302c-3p, hsa-miR-302c-5p, hsa-miR-302d-3p, hsa-miR-302d-5p, hsa-miR-302e, hsa-miR-3065-5p, hsa-miR-3074-5p, hsa-miR-30a-3p, hsa-miR-30a-5p, hsa-miR-30b-3p, hsa-miR-30b-5p, hsa-miR-30c-1-3p, hsa-miR-30c-2-3p, hsa-miR-30c-5p, hsa-miR-30d-3p, hsa-miR-30d-5p, hsa-miR-30e-3p, hsa-miR-30e-5p, hsa-miR-31-5p, hsa-miR-3115, hsa-miR-3118, hsa-miR-3119, hsa-miR-3120-3p, hsa-miR-3121-3p,
hsa-miR-3122, hsa-miR-3124-3p, hsa-miR-3125, hsa-miR-3135b, hsa-miR-3136-3p, hsa-miR-3136-5p, hsa-miR-3138, hsa-miR-3144-5p, hsa-miR-3148, hsa-miR-3149, hsa-miR-3151-3p, hsa-miR-3153, hsa-miR-3154, hsa-miR-3157-5p, hsa-miR-3158-5p, hsa-miR-3159, hsa-miR-3163, hsa-miR-3164, hsa-miR-3165, hsa-miR-3167, hsa-miR-3173-5p, hsa-miR-3175, hsa-miR-3177-5p, hsa-miR-3178, hsa-miR-3180,
hsa-miR-3180-3p, hsa-miR-3184-5p, hsa-miR-3185, hsa-miR-3187-3p, hsa-miR-3189-5p, hsa-miR-3190-5p, hsa-miR-3191-3p, hsa-miR-3191-5p, hsa-miR-3192-5p, hsa-miR-3196, hsa-miR-3197, hsa-miR-3198, hsa-miR-32-3p, hsa-miR-32-5p, hsa-miR-3202, hsa-miR-320a-3p, hsa-miR-320b, hsa-miR-324-3p, hsa-miR-324-5p, hsa-miR-326, hsa-miR-328-3p, hsa-miR-328-5p, hsa-miR-329-3p, hsa-miR-329-5p, hsa-miR-330-5p,
hsa-miR-331-3p, hsa-miR-335-5p, hsa-miR-337-3p, hsa-miR-33b-3p, hsa-miR-340-3p, hsa-miR-340-5p, hsa-miR-342-3p, hsa-miR-345-3p, hsa-miR-34a-5p, hsa-miR-3529-5p, hsa-miR-3609, hsa-miR-3611, hsa-miR-3612, hsa-miR-3613-3p, hsa-miR-3616-5p, hsa-miR-362-3p, hsa-miR-362-5p, hsa-miR-3620-5p, hsa-miR-3621, hsa-miR-3622b-5p, hsa-miR-363-3p, hsa-miR-363-5p, hsa-miR-3646, hsa-miR-3652, hsa-miR-3658,
hsa-miR-365a-3p, hsa-miR-365b-3p, hsa-miR-3663-5p, hsa-miR-3664-5p, hsa-miR-3665, hsa-miR-3666, hsa-miR-367-3p, hsa-miR-3672, hsa-miR-3675-3p, hsa-miR-3677-5p, hsa-miR-3678-3p, hsa-miR-3679-3p, hsa-miR-3679-5p, hsa-miR-3681-3p, hsa-miR-3682-5p, hsa-miR-3686, hsa-miR-3688-5p, hsa-miR-3689a-3p, hsa-miR-3689b-3p, hsa-miR-3689c, hsa-miR-3689d, hsa-miR-369-3p, hsa-miR-3690, hsa-miR-3692-3p, hsa-miR-371a-5p,
hsa-miR-371b-3p, hsa-miR-371b-5p, hsa-miR-372-3p, hsa-miR-372-5p, hsa-miR-373-3p, hsa-miR-373-5p, hsa-miR-374a-5p, hsa-miR-374b-3p, hsa-miR-374b-5p, hsa-miR-375-3p, hsa-miR-377-5p, hsa-miR-378a-3p, hsa-miR-378a-5p, hsa-miR-378b, hsa-miR-378c, hsa-miR-378d, hsa-miR-378e, hsa-miR-378f, hsa-miR-378g, hsa-miR-378h, hsa-miR-378i, hsa-miR-379-5p, hsa-miR-382-3p, hsa-miR-383-3p, hsa-miR-383-5p,
hsa-miR-3913-5p, hsa-miR-3916, hsa-miR-3921, hsa-miR-3922-5p, hsa-miR-3924, hsa-miR-3925-3p, hsa-miR-3926, hsa-miR-3927-3p, hsa-miR-3928-5p, hsa-miR-3929, hsa-miR-3934-5p, hsa-miR-3940-5p, hsa-miR-3941, hsa-miR-3972, hsa-miR-3973, hsa-miR-3978, hsa-miR-409-3p, hsa-miR-410-3p, hsa-miR-421, hsa-miR-422a, hsa-miR-423-3p, hsa-miR-423-5p, hsa-miR-424-3p, hsa-miR-424-5p, hsa-miR-425-5p,
hsa-miR-4252, hsa-miR-4254, hsa-miR-4257, hsa-miR-4267, hsa-miR-4269, hsa-miR-4271, hsa-miR-4272, hsa-miR-4273, hsa-miR-4274, hsa-miR-4276, hsa-miR-4278, hsa-miR-4279, hsa-miR-4280, hsa-miR-4282, hsa-miR-4284, hsa-miR-4287, hsa-miR-4290, hsa-miR-4294, hsa-miR-4295, hsa-miR-4299, hsa-miR-4306, hsa-miR-4309, hsa-miR-4314, hsa-miR-4319, hsa-miR-4323,
hsa-miR-4326, hsa-miR-4330, hsa-miR-4418, hsa-miR-4420, hsa-miR-4428, hsa-miR-4430, hsa-miR-4433a-3p, hsa-miR-4433b-5p, hsa-miR-4434, hsa-miR-4435, hsa-miR-4436b-5p, hsa-miR-4438, hsa-miR-4439, hsa-miR-4444, hsa-miR-4446-3p, hsa-miR-4446-5p, hsa-miR-4456, hsa-miR-4458, hsa-miR-4463, hsa-miR-4464, hsa-miR-4465, hsa-miR-4469, hsa-miR-4470, hsa-miR-4471, hsa-miR-4474-3p,
hsa-miR-4476, hsa-miR-4477a, hsa-miR-4478, hsa-miR-4481, hsa-miR-4485-5p, hsa-miR-4488, hsa-miR-4490, hsa-miR-4492, hsa-miR-4494, hsa-miR-4495, hsa-miR-4498, hsa-miR-449a, hsa-miR-449b-5p, hsa-miR-4500, hsa-miR-4505, hsa-miR-4507, hsa-miR-450a-1-3p, hsa-miR-4511, hsa-miR-4513, hsa-miR-4514, hsa-miR-4516, hsa-miR-451a, hsa-miR-4523, hsa-miR-4524a-5p, hsa-miR-4524b-5p,
hsa-miR-4528, hsa-miR-4531, hsa-miR-4533, hsa-miR-4534, hsa-miR-4537, hsa-miR-454-3p, hsa-miR-455-3p, hsa-miR-4635, hsa-miR-4638-3p, hsa-miR-4638-5p, hsa-miR-4639-3p, hsa-miR-4639-5p, hsa-miR-4644, hsa-miR-4645-5p, hsa-miR-4646-3p, hsa-miR-4646-5p, hsa-miR-4648, hsa-miR-4649-3p, hsa-miR-4649-5p, hsa-miR-4650-5p, hsa-miR-4651, hsa-miR-4652-5p, hsa-miR-4653-3p, hsa-miR-4653-5p, hsa-miR-4654,
hsa-miR-4656, hsa-miR-4659a-3p, hsa-miR-4659b-3p, hsa-miR-4660, hsa-miR-4661-5p, hsa-miR-4662a-3p, hsa-miR-4667-3p, hsa-miR-4668-3p, hsa-miR-4668-5p, hsa-miR-4671-3p, hsa-miR-4673, hsa-miR-4675, hsa-miR-4679, hsa-miR-4680-5p, hsa-miR-4683, hsa-miR-4684-5p, hsa-miR-4685-3p, hsa-miR-4687-5p, hsa-miR-4689, hsa-miR-4691-3p, hsa-miR-4692, hsa-miR-4695-3p, hsa-miR-4695-5p, hsa-miR-4697-5p, hsa-miR-4699-5p,
hsa-miR-4700-3p, hsa-miR-4701-3p, hsa-miR-4701-5p, hsa-miR-4705, hsa-miR-4706, hsa-miR-4708-3p, hsa-miR-4708-5p, hsa-miR-4711-3p, hsa-miR-4712-5p, hsa-miR-4713-5p, hsa-miR-4714-5p, hsa-miR-4716-3p, hsa-miR-4716-5p, hsa-miR-4719, hsa-miR-4722-3p, hsa-miR-4722-5p, hsa-miR-4723-5p, hsa-miR-4725-3p, hsa-miR-4728-5p, hsa-miR-4729, hsa-miR-4732-3p, hsa-miR-4733-5p, hsa-miR-4735-3p, hsa-miR-4739, hsa-miR-4741,
hsa-miR-4742-3p, hsa-miR-4742-5p, hsa-miR-4745-5p, hsa-miR-4747-5p, hsa-miR-4748, hsa-miR-4749-5p, hsa-miR-4753-3p, hsa-miR-4753-5p, hsa-miR-4755-3p, hsa-miR-4755-5p, hsa-miR-4756-5p, hsa-miR-4757-3p, hsa-miR-4757-5p, hsa-miR-4758-3p, hsa-miR-4763-3p, hsa-miR-4763-5p, hsa-miR-4765, hsa-miR-4768-3p, hsa-miR-4768-5p, hsa-miR-4769-5p, hsa-miR-4770, hsa-miR-4772-3p, hsa-miR-4772-5p, hsa-miR-4776-3p, hsa-miR-4778-3p,
hsa-miR-4779, hsa-miR-4781-3p, hsa-miR-4782-3p, hsa-miR-4786-5p, hsa-miR-4787-5p, hsa-miR-4789-5p, hsa-miR-4790-3p, hsa-miR-4793-3p, hsa-miR-4795-5p, hsa-miR-4796-3p, hsa-miR-4802-3p, hsa-miR-4803, hsa-miR-483-3p, hsa-miR-483-5p, hsa-miR-484, hsa-miR-485-5p, hsa-miR-486-3p, hsa-miR-488-5p, hsa-miR-489-3p, hsa-miR-491-5p, hsa-miR-493-3p, hsa-miR-493-5p, hsa-miR-494-3p, hsa-miR-495-3p, hsa-miR-495-5p,
hsa-miR-496, hsa-miR-497-5p, hsa-miR-5000-5p, hsa-miR-5001-3p, hsa-miR-5001-5p, hsa-miR-5003-3p, hsa-miR-5004-3p, hsa-miR-5006-3p, hsa-miR-5006-5p, hsa-miR-500a-5p, hsa-miR-500b-5p, hsa-miR-501-3p, hsa-miR-501-5p, hsa-miR-5011-5p, hsa-miR-502-3p, hsa-miR-502-5p, hsa-miR-503-5p, hsa-miR-504-3p, hsa-miR-5047, hsa-miR-505-3p, hsa-miR-506-3p, hsa-miR-506-5p, hsa-miR-508-5p, hsa-miR-509-3-5p, hsa-miR-509-3p,
hsa-miR-509-5p, hsa-miR-5090, hsa-miR-510-5p, hsa-miR-511-3p, hsa-miR-512-5p, hsa-miR-515-3p, hsa-miR-515-5p, hsa-miR-5186, hsa-miR-5187-5p, hsa-miR-518c-5p, hsa-miR-5190, hsa-miR-5191, hsa-miR-5192, hsa-miR-5193, hsa-miR-5194, hsa-miR-5195-3p, hsa-miR-5196-5p, hsa-miR-519a-3p, hsa-miR-519b-3p, hsa-miR-519c-3p, hsa-miR-519d-3p, hsa-miR-519d-5p, hsa-miR-519e-3p, hsa-miR-519e-5p, hsa-miR-520a-3p,
hsa-miR-520a-5p, hsa-miR-520b-3p, hsa-miR-520c-3p, hsa-miR-520d-3p, hsa-miR-520d-5p, hsa-miR-520e-3p, hsa-miR-520f-3p, hsa-miR-520g-3p, hsa-miR-520h, hsa-miR-524-5p, hsa-miR-525-5p, hsa-miR-526b-3p, hsa-miR-526b-5p, hsa-miR-532-3p, hsa-miR-539-3p, hsa-miR-539-5p, hsa-miR-542-3p, hsa-miR-548a-3p, hsa-miR-548a-5p, hsa-miR-548aa, hsa-miR-548ab, hsa-miR-548ad-5p, hsa-miR-548ae-3p, hsa-miR-548ae-5p, hsa-miR-548ah-3p,
hsa-miR-548ah-5p, hsa-miR-548aj-3p, hsa-miR-548aj-5p, hsa-miR-548ak, hsa-miR-548am-3p, hsa-miR-548am-5p, hsa-miR-548ap-3p, hsa-miR-548ap-5p, hsa-miR-548aq-3p, hsa-miR-548aq-5p, hsa-miR-548ar-3p, hsa-miR-548ar-5p, hsa-miR-548as-3p, hsa-miR-548as-5p, hsa-miR-548at-3p, hsa-miR-548at-5p, hsa-miR-548au-5p, hsa-miR-548av-5p, hsa-miR-548aw, hsa-miR-548ay-3p, hsa-miR-548ay-5p, hsa-miR-548az-3p, hsa-miR-548az-5p, hsa-miR-548b-5p, hsa-miR-548bb-5p,
hsa-miR-548c-3p, hsa-miR-548c-5p, hsa-miR-548d-5p, hsa-miR-548e-3p, hsa-miR-548e-5p, hsa-miR-548f-3p, hsa-miR-548f-5p, hsa-miR-548g-5p, hsa-miR-548h-5p, hsa-miR-548i, hsa-miR-548j-3p, hsa-miR-548j-5p, hsa-miR-548k, hsa-miR-548l, hsa-miR-548n, hsa-miR-548o-5p, hsa-miR-548p, hsa-miR-548q, hsa-miR-548s, hsa-miR-548t-3p, hsa-miR-548t-5p, hsa-miR-548u, hsa-miR-548w, hsa-miR-548x-3p, hsa-miR-548x-5p,
hsa-miR-548y, hsa-miR-549a-3p, hsa-miR-550a-3-5p, hsa-miR-550a-5p, hsa-miR-550b-3p, hsa-miR-552-3p, hsa-miR-5571-5p, hsa-miR-5582-3p, hsa-miR-5584-3p, hsa-miR-5586-3p, hsa-miR-5587-5p, hsa-miR-5588-3p, hsa-miR-5589-3p, hsa-miR-559, hsa-miR-561-3p, hsa-miR-567, hsa-miR-5688, hsa-miR-5690, hsa-miR-5691, hsa-miR-5692b, hsa-miR-5692c, hsa-miR-5693, hsa-miR-5694, hsa-miR-5695, hsa-miR-5698,
hsa-miR-5699-5p, hsa-miR-5703, hsa-miR-5707, hsa-miR-571, hsa-miR-573, hsa-miR-574-5p, hsa-miR-576-3p, hsa-miR-576-5p, hsa-miR-578, hsa-miR-5787, hsa-miR-579-3p, hsa-miR-580-5p, hsa-miR-581, hsa-miR-582-5p, hsa-miR-584-3p, hsa-miR-588, hsa-miR-590-3p, hsa-miR-600, hsa-miR-603, hsa-miR-604, hsa-miR-605-3p, hsa-miR-606, hsa-miR-6070, hsa-miR-6077, hsa-miR-6079,
hsa-miR-608, hsa-miR-6080, hsa-miR-6081, hsa-miR-6083, hsa-miR-6085, hsa-miR-6086, hsa-miR-6088, hsa-miR-6089, hsa-miR-6126, hsa-miR-613, hsa-miR-6131, hsa-miR-6132, hsa-miR-6134, hsa-miR-615-3p, hsa-miR-616-5p, hsa-miR-6165, hsa-miR-619-5p, hsa-miR-623, hsa-miR-624-5p, hsa-miR-625-3p, hsa-miR-625-5p, hsa-miR-627-3p, hsa-miR-629-3p, hsa-miR-630, hsa-miR-633,
hsa-miR-635, hsa-miR-637, hsa-miR-639, hsa-miR-640, hsa-miR-642a-5p, hsa-miR-646, hsa-miR-647, hsa-miR-6499-3p, hsa-miR-6499-5p, hsa-miR-650, hsa-miR-6502-3p, hsa-miR-6503-3p, hsa-miR-6504-3p, hsa-miR-6506-5p, hsa-miR-6509-3p, hsa-miR-651-3p, hsa-miR-6511a-5p, hsa-miR-6513-5p, hsa-miR-6514-3p, hsa-miR-6514-5p, hsa-miR-6515-3p, hsa-miR-6516-5p, hsa-miR-653-3p, hsa-miR-654-3p, hsa-miR-655-5p,
hsa-miR-657, hsa-miR-658, hsa-miR-660-3p, hsa-miR-663a, hsa-miR-664a-3p, hsa-miR-664b-3p, hsa-miR-665, hsa-miR-668-5p, hsa-miR-670-5p, hsa-miR-6715b-3p, hsa-miR-6715b-5p, hsa-miR-6716-5p, hsa-miR-6721-5p, hsa-miR-6726-3p, hsa-miR-6727-3p, hsa-miR-6728-5p, hsa-miR-6729-3p, hsa-miR-6729-5p, hsa-miR-6731-5p, hsa-miR-6733-5p, hsa-miR-6734-5p, hsa-miR-6736-3p, hsa-miR-6736-5p, hsa-miR-6738-5p, hsa-miR-6739-3p,
hsa-miR-6739-5p, hsa-miR-6740-3p, hsa-miR-6740-5p, hsa-miR-6741-3p, hsa-miR-6741-5p, hsa-miR-6742-3p, hsa-miR-6744-3p, hsa-miR-6745, hsa-miR-6746-5p, hsa-miR-6747-3p, hsa-miR-6749-3p, hsa-miR-675-5p, hsa-miR-6752-5p, hsa-miR-6753-5p, hsa-miR-6756-5p, hsa-miR-6757-3p, hsa-miR-6758-3p, hsa-miR-6758-5p, hsa-miR-6759-3p, hsa-miR-676-5p, hsa-miR-6760-5p, hsa-miR-6762-3p, hsa-miR-6764-3p, hsa-miR-6765-5p, hsa-miR-6766-3p,
hsa-miR-6766-5p, hsa-miR-6771-3p, hsa-miR-6771-5p, hsa-miR-6774-5p, hsa-miR-6775-5p, hsa-miR-6777-3p, hsa-miR-6778-3p, hsa-miR-6778-5p, hsa-miR-6779-3p, hsa-miR-6779-5p, hsa-miR-6780a-5p, hsa-miR-6780b-3p, hsa-miR-6780b-5p, hsa-miR-6781-3p, hsa-miR-6782-5p, hsa-miR-6783-3p, hsa-miR-6783-5p, hsa-miR-6784-5p, hsa-miR-6785-5p, hsa-miR-6787-3p, hsa-miR-6787-5p, hsa-miR-6788-5p, hsa-miR-6789-5p, hsa-miR-6790-3p, hsa-miR-6791-3p,
hsa-miR-6793-3p, hsa-miR-6794-3p, hsa-miR-6794-5p, hsa-miR-6798-5p, hsa-miR-6799-3p, hsa-miR-6799-5p, hsa-miR-6800-3p, hsa-miR-6804-5p, hsa-miR-6805-3p, hsa-miR-6806-3p, hsa-miR-6807-5p, hsa-miR-6808-5p, hsa-miR-6809-5p, hsa-miR-6810-5p, hsa-miR-6811-3p, hsa-miR-6813-5p, hsa-miR-6814-5p, hsa-miR-6816-5p, hsa-miR-6817-3p, hsa-miR-6818-5p, hsa-miR-6819-3p, hsa-miR-6820-3p, hsa-miR-6821-3p, hsa-miR-6823-5p, hsa-miR-6824-3p,
hsa-miR-6824-5p, hsa-miR-6825-5p, hsa-miR-6827-3p, hsa-miR-6829-3p, hsa-miR-6829-5p, hsa-miR-6830-3p, hsa-miR-6830-5p, hsa-miR-6831-5p, hsa-miR-6832-3p, hsa-miR-6833-3p, hsa-miR-6834-5p, hsa-miR-6835-3p, hsa-miR-6836-5p, hsa-miR-6838-5p, hsa-miR-6839-3p, hsa-miR-6840-3p, hsa-miR-6841-3p, hsa-miR-6842-3p, hsa-miR-6842-5p, hsa-miR-6843-3p, hsa-miR-6844, hsa-miR-6847-3p, hsa-miR-6848-3p, hsa-miR-6849-3p, hsa-miR-6851-5p,
hsa-miR-6852-5p, hsa-miR-6854-5p, hsa-miR-6855-3p, hsa-miR-6856-5p, hsa-miR-6857-3p, hsa-miR-6858-3p, hsa-miR-6859-5p, hsa-miR-6860, hsa-miR-6864-3p, hsa-miR-6864-5p, hsa-miR-6866-3p, hsa-miR-6867-3p, hsa-miR-6867-5p, hsa-miR-6870-5p, hsa-miR-6873-3p, hsa-miR-6876-5p, hsa-miR-6877-3p, hsa-miR-6878-5p, hsa-miR-6880-5p, hsa-miR-6881-3p, hsa-miR-6882-5p, hsa-miR-6883-5p, hsa-miR-6884-5p, hsa-miR-6885-5p, hsa-miR-6888-5p,
hsa-miR-6890-3p, hsa-miR-6892-3p, hsa-miR-6893-5p, hsa-miR-6894-3p, hsa-miR-6894-5p, hsa-miR-6895-3p, hsa-miR-6895-5p, hsa-miR-7-5p, hsa-miR-708-5p, hsa-miR-7106-5p, hsa-miR-7107-5p, hsa-miR-7110-3p, hsa-miR-7110-5p, hsa-miR-7111-5p, hsa-miR-7112-5p, hsa-miR-7113-3p, hsa-miR-7151-3p, hsa-miR-7152-5p, hsa-miR-7154-3p, hsa-miR-7155-3p, hsa-miR-7156-3p, hsa-miR-7156-5p, hsa-miR-7158-3p, hsa-miR-7159-5p, hsa-miR-7160-5p,
hsa-miR-7161-5p, hsa-miR-744-3p, hsa-miR-744-5p, hsa-miR-7515, hsa-miR-758-3p, hsa-miR-759, hsa-miR-762, hsa-miR-764, hsa-miR-765, hsa-miR-766-3p, hsa-miR-766-5p, hsa-miR-767-5p, hsa-miR-769-3p, hsa-miR-770-5p, hsa-miR-7703, hsa-miR-7844-5p, hsa-miR-7846-3p, hsa-miR-7847-3p, hsa-miR-7850-5p, hsa-miR-7976, hsa-miR-7977, hsa-miR-7978, hsa-miR-8054, hsa-miR-8055, hsa-miR-8059,
hsa-miR-8062, hsa-miR-8063, hsa-miR-8070, hsa-miR-8071, hsa-miR-8080, hsa-miR-8082, hsa-miR-8085, hsa-miR-8087, hsa-miR-8485, hsa-miR-873-5p, hsa-miR-874-3p, hsa-miR-874-5p, hsa-miR-876-5p, hsa-miR-877-3p, hsa-miR-877-5p, hsa-miR-885-3p, hsa-miR-887-5p, hsa-miR-891a-3p, hsa-miR-891b, hsa-miR-892c-5p, hsa-miR-9-5p, hsa-miR-92a-2-5p, hsa-miR-92a-3p, hsa-miR-92b-3p, hsa-miR-92b-5p,
hsa-miR-93-3p, hsa-miR-93-5p, hsa-miR-935, hsa-miR-937-3p, hsa-miR-939-3p, hsa-miR-939-5p, hsa-miR-940, hsa-miR-942-5p, hsa-miR-943, hsa-miR-98-5p, hsa-miR-99a-5p, hsa-miR-99b-5p

microRNA set: cell population proliferation (GO:0008283)
